Organism: Mus musculus
Source: Enrichr library TRRUST Transcription Factors 2019
Set type: curated targets of a transcription factor
Resource: https://www.grnpedia.org/trrust/

Genes (42):
Abl1, Abl2, Alb, Aldh3a1, Atf3, Bcl2, Bglap, Btg2, Ccn1, Cdkn1a, Cebpa, Clu, Csf1r, Csf3, Csn2, Cxcr4, Cr2, Fos, Foxf1, Gsta2, H2-K1, Id2, Il1b, Il5ra, Il6,
Insr, Mafb, Hgf, Myc, Pck1, Pparg, Ppargc1a, Ptgs1, Ptgs2, Runx2, Scgb1a1, Serpine1, Slc10a1, Snrpn, Socs3, Trp53, Ucp1

Gene set: CEBPB mouse
